Organism: Mus musculus
Source: Alliance of Genome Resources curated wild-type expression
Aspect: anatomical structure

Genes expressed here (20):
- Arx (aristaless related homeobox): (TS16, RNA in situ) PMID:9256348
- Cobl (cordon-bleu WH2 repeat): (TS15, knock-in reporter) PMID:7586755; (TS13, knock-in reporter) PMID:7586755
- Efnb3 (ephrin B3): (TS15, RNA in situ) PMID:9484836; (TS13, RNA in situ) PMID:9484836
- Fgf8 (fibroblast growth factor 8): (TS13, RNA in situ) PMID:7768185; (TS12, RNA in situ) PMID:7768185; 1 more
- Foxa1 (forkhead box A1): (TS13, immunohistochemistry) PMID:21093585; (TS13, RNA in situ) PMID:8306889; 2 more
- Foxa2 (forkhead box A2): (TS13, immunohistochemistry) PMID:21093585; (TS15, immunohistochemistry) PMID:21093585
- Fstl1 (follistatin-like 1): (TS15, RNA in situ) PMID:19595790
- Hsf2 (heat shock factor 2): (TS15, RNA in situ) PMID:9122205
- Lefty1 (left right determination factor 1): (TS12, RNA in situ) PMID:10677256; (TS12, RNA in situ) PMID:11311163
- Lefty2 (left-right determination factor 2): (TS12, RNA in situ) PMID:10677256
- Mtss2 (MTSS I-BAR domain containing 2): (TS16, RNA in situ) PMID:18413296
- Plxdc2 (plexin domain containing 2): (TS15, knock-in reporter) PMID:17280871
- Rdh5 (retinol dehydrogenase 5): (TS16, RNA in situ) PMID:9539749
- Rmst (rhabdomyosarcoma 2 associated transcript (non-coding RNA)): (TS15, RNA in situ) PMID:20062813
- Shh (sonic hedgehog signaling molecule): (TS13, RNA in situ) PMID:21689430; (TS13, RNA in situ) PMID:8595881; 5 more
- Slit2 (slit guidance ligand 2): (TS15, RNA in situ) PMID:10349621
- Sp5 (trans-acting transcription factor 5): (TS16, RNA in situ) PMID:11231070
- Sulf1 (sulfatase 1): (TS15, RNA in situ) PMID:17593974
- Tgfb2 (transforming growth factor, beta 2): (TS15, RNA in situ) PMID:7485998
- Wnt1 (WNT family member 1): (TS15, RNA in situ) PMID:7925022

Structure: future midbrain floor plate
Identifier: EMAPA:16141
Parent terms: is a floor plate; part of future midbrain
